Organism: Homo sapiens
Source: miEAA, miRBase Cluster precursor

microRNAs (2):
hsa-mir-3116-1, hsa-mir-3116-2

microRNA set: chr1 62078786 62078856
